Organism: Homo sapiens
Source: Enrichr library PFOCR Pathways 2023
Set type: genes read from a pathway figure of a published paper
Resource: https://pfocr.wikipathways.org/

Genes (12):
TNFRSF1A, TRAF2, NLK, TRAF5, MYD88, TRADD, TNF, NFKB1, RIPK1, TRAF6, NFKB2, RELB

Set: PMC7911745 F1
Study: PMC7911745
